decreased number of Rad52 foci during mitotic S phase
Schizosaccharomyces pombe, PomBase single-locus phenotype annotations

A cell phenotype observed in the vegetative growth phase of the life cycle in which the number of sites at which the protein Rad52 (also called Rad22) accumulates is lower than normal during S phase of the mitotic cell cycle.

Identifier: FYPO:0005677
Synonyms: decreased number of Rad22 foci during mitotic S phase; decreased number of Rad52 foci during mitotic S phase during vegetative growth; decreased number of Rad52 foci during S phase of mitotic cell cycle; reduced number of Rad52 foci during mitotic S phase
Parent terms: is a decreased number of Rad52 foci during vegetative growth

Genes whose perturbation gives this phenotype (3):
- ubp16 (ubiquitin hydrolase Ubp16): ubp16delta (deletion, microscopy) PMID:27151298
- ubp15 (ubiquitin hydrolase Ubp15): ubp15-NES (fusion_or_chimera, Not assayed or wild type, microscopy) PMID:27151298
- htb1 (histone H2B Htb1): htb1-G52D (amino_acid_mutation, Not assayed or wild type, microscopy) PMID:38718864; htb1-P102L (amino_acid_mutation, Not assayed or wild type, microscopy) PMID:38718864
